negative regulation of feeding behavior
Danio rerio, Gene Ontology annotations

Any process that stops, prevents or reduces the frequency, rate or extent of feeding behavior.

Identifier: GO:2000252
Synonyms: negative regulation of behavioral response to food; negative regulation of behavioural response to food; negative regulation of feeding behaviour
Parent terms: is a negative regulation of behavior; is a regulation of feeding behavior
Regulates: negatively regulates feeding behavior
Child terms with annotated genes: negative regulation of eating behavior (1)
Aspect: biological process
Evidence codes: IMP mutant phenotype

Genes annotated directly (2):
- mc4r (melanocortin 4 receptor): acts upstream of or within, IMP PMID:23300705
- ins (preproinsulin): acts upstream of or within, IMP PMID:23300705

Further genes annotated to more specific terms (1):
spx
